Organism: Homo sapiens
Source: Human Reference Atlas ASCT+B tables
Organ: spinal cord
References: https://doi.org/10.1016/j.neuron.2023.01.007

Gene markers (3):
GABRB2 NR2F1 NTS

Cell type: Dorsal Excitatory Neuron 3, spinal cord
Located in: lumbar spinal cord dorsal horn
